Organism: Homo sapiens
Source: Probes & Drugs

Targets (7):
- ADAMTS1 (ADAM metallopeptidase with thrombospondin type 1 motif 1): inhibitor; biochemical pActivity 6.11
- MMP8 (matrix metallopeptidase 8): biochemical pActivity 6.66
- ADAM17 (ADAM metallopeptidase domain 17): biochemical pActivity 7.44
- MMP3 (matrix metallopeptidase 3): biochemical pActivity 7.04
- MMP7 (matrix metallopeptidase 7): biochemical pActivity 7.75
- ADAMTS5 (ADAM metallopeptidase with thrombospondin type 1 motif 5): biochemical pActivity 7.01
- ADAMTS4 (ADAM metallopeptidase with thrombospondin type 1 motif 4): biochemical pActivity 5.74

Compound: PMID16516466C12c
